Transcription factor: SIX1 (SIX homeobox 1)
Species: Homo sapiens
Database: ChEA3, GTEx co-expression library
Content: the 300 genes whose expression follows the factor's most closely across GTEx samples

Co-expressed genes (300):
SIX4, MYOZ1, TMOD4, CACNG6, LBX1, STAC3, ANKRD23, CACNA1S, RAPSN, JSRP1, MAPK12, AMPD1, PYGM, FHL3, CASQ1, ANKRD39, LINC01372, POPDC3, ART1, TRIM72, MYOT, TRDN, TMEM38A, DUSP13B, KLHL41,
DUSP29, MYL1, YIPF7, KCNA7, CUTC, P2RX6, RYR1, SYPL2, TNNI2, PROB1, CAVIN4, ATP1B4, TNNI1, ADSL, MYBPC1, LRRC30, USP13, CHRNA10, RPUSD4, MYL11, CACNG1, C10orf71, TNNT1, ENO3, LMOD3,
HJV, RNF123, MYPN, IDI2, TNNC2, RAD23A, FEM1A, MNAT1, DCAF6, CLCN1, TXLNB, SMTNL1, CAV3, PGM1, CKM, PRECSIT, TNNT3, JPH1, CHRNB1, ASB8, SCN4A, PRKCQ, CAND2, CAPN3, KLHL33,
ASB16, SLN, CUL5, NT5C1A, KLHL34, RTN2, MYOZ3, SH3BGR, KPNA3, ASB12, USO1, CDNF, PLCD4, BTBD1, MYBPC2, MYADML2, MSS51, RPL3L, PHKG1, UTP11, OPTN, PHTF2, ASB10, PYGO1, PRKAG3,
TRIM54, DUSP26, PITX2, SLC36A2, SMTNL2, PGPEP1L, TAF12-DT, ACTA1, VGLL2, LRRC20, KCNJ11, BIN1, FXR1, APOBEC2, ASB5, KLHL40, TPM3, LINGO4, CAP2, MAFA, DDIT4L, ATP2A1, RASA4B, CA3, ADSS1,
MYLK2, TTN, PRSS56, CCDC43, ITIH6, EYA4, HOXC10, MYF5, ASB2, OBSCN, SRPK3, MYF6, LRRC2, UBR3, CCDC28B, PCBD2, BEST3, MRLN, RWDD2B, CYB5R1, ALPK3, PFKM, CUL4A, MACROD1, DNASE1L1,
SLC29A2, CACNA2D1, CIROZ, NEB, RGS9BP, MIR1-1HG, LINC02308, HYAL4, ZYG11B, MAMSTR, RASA4, PHKA1, TMEM11, CLTCL1, KBTBD12, CACNB1, PPP1R3A, HOXC9, AIMP2, LINP1, PHKB, UBE2D4, PPDPFL, ASB14, PTGES3L,
UCP3, POPDC1-AS1, FBP2, PPP1R27, KPNA1, AGL, LRRC38, CTDNEP1, NAA50, C15orf61, GYS1, PRPH2, MYOD1, COQ8A, HIF1AN, RPP14, PDCD2L, TBX15, TMEM233, NEU3, ECPAS, SEMA6C, RBM24, NRAP, BRF2,
ANO5, LINC01563, MTLN, KPNA4, SAMM50, LINC02541, MYO18B, PRKAR2A, RAB12, KEAP1, EIF2B3, LRRC39, PITX3, STK25, ACVR2B-AS1, TRIM52-AS1, VHRT, RPP25L, UBE2G1, CMYA5, ENDOG, UBAC1, FKBP3, NIPSNAP2, TMEM38B,
XIRP2, CFAP61, KBTBD13, UBE3A, PCNT, PKIA, PAX7, KLHL38, PDLIM3, PACSIN3, UBFD1, MYO18A, USF3, TEAD4, PDE4DIP, LRRC47, IP6K3, COPS4, NFE2L1, KLHL30, EGLN1, RNFT1-DT, OGFOD1, SPTB, ATP2A1-AS1,
GNPAT, RHOBTB1, SOX9-AS1, TCEA3, LRRC66, MYOG, SLC8A3, TRPT1, SAR1B, HEXIM2, E2F6, SLC25A34, FTCDNL1, SGCA, FBXO10, ZC3HC1, CHRND, GAMT, GRSF1, GCFC2, TBX1, NAA30, BCL2L13, SYNC, ASB11,
PHYH, CNBP, ACTN3, XPO4, CHCHD3, TMEM201, C22orf39, DUSP28, FSD2, GTPBP8, ZNF41, C19orf47, C14orf39, GBX1, MRPL14, OSBPL11, TOB1-AS1, WWP1, TMEM143, C4orf54, GMPR, USP38, ART3, TGFB2-AS1, CLIC5
